Poeciliopsis occidentalis: curated Gene Ontology annotations
Source: UniProt-GOA
Evidence codes: ISS sequence or structural similarity

mitochondrial inner membrane (cellular component, GO:0005743)
- mt-cyb (Cytochrome b): located in, ISS
